# monoatomic ion channel activity

Organism: Arabidopsis thaliana
Source: Gene Ontology annotations
Aspect: molecular function
Evidence codes: IBA biological aspect of ancestor; IDA direct assay; IEA electronic annotation; IPI physical interaction

Enables the facilitated diffusion of a monoatomic ion (by an energy-independent process) by passage through a transmembrane aqueous pore or channel without evidence for a carrier-mediated mechanism. May be either selective (it enables passage of a specific ion only) or non-selective (it enables passage of two or more ions of same charge but different size).

Genes annotated directly (5):
- GLR3.5 (glutamate receptor 3.5): enables, IPI with GLR3.5 PMID:25681329
- KCO1 (Outward rectifying potassium channel protein): enables, IDA PMID:16113216
- MSL2 (MSCS-like 2): enables, IBA
- MSL3 (MSCS-like 3): enables, IBA
- OEP37 (chloroplast outer envelope protein 37): enables, IDA PMID:16624824; IEA; IBA

Genes annotated directly: enables, IEA (31):
- CNGC16 (cyclic nucleotide-gated channel 16)
- CNBT1 (cyclic nucleotide-binding transporter 1)
- SPIK (Shaker pollen inward K+ channel)
- CNGC5 (cyclic nucleotide gated channel 5)
- CNGC13 (cyclic nucleotide-gated channel 13)
- CNGC17 (cyclic nucleotide-gated channel 17)
- CNGC12 (cyclic nucleotide-gated channel 12)
- CNGC6 (cyclic nucleotide-gated channel 6)
- CNGC14 (cyclic nucleotide-gated channel 14)
- CNGC7 (cyclic nucleotide gated channel 7)
- CNGC9 (cyclic nucleotide gated channel 9)
- KAT1 (1)
- KAT2 (potassium channel KAT1-like protein)
- KAT3 (potassium channel protein)
- KT1
- SKOR (STELAR K+ outward rectifier)
- AT1G10800 (voltage-gated hydrogen channel-like protein)
- CNGC10 (cyclic nucleotide gated channel 10)
- TPC1 (two-pore channel 1)
- GORK (gated outwardly-rectifying K+ channel)
- CNGC8 (cyclic nucleotide gated channel 8)
- KT2/3 (potassium transport 2/3)
- KT5 (K+ transporter 5)
- CNGC15 (cyclic nucleotide-gated channel 15)
- CNGC4 (cyclic nucleotide-gated cation channel 4)
- DND1 (Cyclic nucleotide-regulated ion channel family protein)
- CNGC11 (cyclic nucleotide-gated channels)
- CNGC19 (cyclic nucleotide gated channel 19)
- CNGC3 (cyclic nucleotide gated channel 3)
- CNGC18 (cyclic nucleotide-gated channel 18)
- CNGC1 (cyclic nucleotide gated channel 1)

Further genes annotated to more specific terms (122):
ACA1, ALMT9, AT1G03070, AT1G09575, AT1G10090, AT1G11960, AT1G20816, AT1G25480, AT1G32090, AT1G45170, AT1G51650, AT1G57610, AT1G62320, AT1G69450, AT1G70480, AT1G76405, AT2G07698, AT2G07741, AT2G17000, AT2G17010, AT2G19680, AT2G23790, AT2G45870, AT2G48060, AT3G12030,
AT3G21620, AT3G27930, AT3G54510, AT3G61320, AT4G00234, AT4G00290, AT4G00895, AT4G02690, AT4G02900, AT4G04340, AT4G14730, AT4G15430, AT4G15470, AT4G17580, AT4G22120, AT4G26210, AT4G29480, AT4G35870, AT4G36820, AT5G06660, AT5G08670, AT5G08680, AT5G08690, AT5G33280, AT5G37610,
AT5G42610, AT5G42960, AT5G47030, AT5G47130, AT5G66650, ATGLR1.2, atp1, ATP3, ATP4, ATP5, ATP6-1, atp6-2, atpA, atpB, ATPC1, ATPC2, ATPD, atpE, atpF, atpH, atpI, ATPQ, BI1, BIL4, CLC-A,
CLC-B, CLC-C, CLC-D, ERD4, GLR1.1, GLR1.3, GLR1.4, GLR2, GLR2.1, GLR2.2, GLR2.3, GLR2.4, GLR2.5, GLR2.6, GLR2.7, GLR2.8, GLR2.9, GLR3.3, GLR3.4, GLR3.6, GLR5, GLUR2, HYP1, KCO2, KCO3,
KCO5, KCO6, MCA1, MCA2, MSL10, MSL4, MSL5, MSL6, MSL9, OZS1, RXW8, SLAH1, SLAH2, SLAH3, SLAH4, TPK4, VDAC1, VDAC2, VDAC3, VDAC4, VDAC5, VMA10

Identifier: GO:0005216
Parent terms: is a monoatomic ion transmembrane transporter activity; is a channel activity
Child terms with annotated genes: voltage-gated monoatomic ion channel activity (48); monoatomic anion channel activity (23); monoatomic cation channel activity (122); mechanosensitive monoatomic ion channel activity (15); ligand-gated monoatomic ion channel activity (48)
